# UMP salvage

Organism: Drosophila melanogaster
Source: Gene Ontology annotations
Aspect: biological process
Evidence codes: IEA electronic annotation

Any process which produces UMP, uridine monophosphate, from derivatives of it (e.g. cytidine, uridine, cytosine) without de novo synthesis.

Genes annotated directly (3):
- CG3788 (uncharacterized protein): involved in, IEA
- l(2)k01209 (lethal (2) k01209): involved in, IEA
- Uck (Uridine-cytidine kinase): involved in, IEA

Identifier: GO:0044206
Synonyms: UMP biosynthesis via nucleoside salvage pathway; UMP biosynthetic process via nucleoside salvage pathway
Parent terms: is a UMP biosynthetic process; is a pyrimidine ribonucleotide salvage
